Organism: Homo sapiens
Source: MSigDB 2026.2.Hs, BioCarta pathways

Members (28):
- CDK1 (cyclin dependent kinase 1)
- ATM (ATM serine/threonine kinase)
- CDKN1A (cyclin dependent kinase inhibitor 1A)
- ABL1 (ABL proto-oncogene 1, non-receptor tyrosine kinase)
- CCNE1 (cyclin E1)
- CCNA1 (cyclin A1)
- CCND1 (cyclin D1)
- GSK3B (glycogen synthase kinase 3 beta)
- TGFB3 (transforming growth factor beta 3)
- TGFB2 (transforming growth factor beta 2)
- CDK6 (cyclin dependent kinase 6)
- CDKN1B (cyclin dependent kinase inhibitor 1B)
- CDKN2A (cyclin dependent kinase inhibitor 2A)
- SKP2 (S-phase kinase associated protein 2)
- CDC25A (cell division cycle 25A)
- CDKN2B (cyclin dependent kinase inhibitor 2B)
- ATR (ATR checkpoint kinase)
- E2F1 (E2F transcription factor 1)
- CDK2 (cyclin dependent kinase 2)
- DHFR (dihydrofolate reductase)
- HDAC1 (histone deacetylase 1)
- SMAD4 (SMAD family member 4)
- SMAD3 (SMAD family member 3)
- TFDP1 (transcription factor Dp-1)
- TP53 (tumor protein p53)
- TGFB1 (transforming growth factor beta 1)
- CDK4 (cyclin dependent kinase 4)
- RB1 (RB transcriptional corepressor 1)

Gene set: BIOCARTA_G1_PATHWAY
Cell Cycle: G1/S Check Point. The G1/S cell cycle checkpoint controls the passage of eukaryotic cells from the first 'gap' phase (G1) into the DNA synthesis phase (S). Two cell cycle kinases, CDK4/6-cyclin D and CDK2-cyclin E, and the transcription complex that includes Rb and E2F are pivotal in controlling this checkpoint. During G1 phase, the Rb-HDAC repressor complex binds to the E2F-DP1 transcription factors, inhibiting the downstream transcription. Phosphorylation of Rb by CDK4/6 and CDK2 dissociates the Rb-repressor complex, permitting transcription of S-phase genes encoding for proteins that amplify the G1 to S phase switch and that are required for DNA replication. Many different stimuli exert checkpoint control including TGFb, DNA damage, contact inhibition, replicative senescence, and growth factor withdrawal. The first four act by inducing members of the INK4 or Kip/Cip families of cell cycle kinase inhibitors. TGFb additionally inhibits the transcription of Cdc25A, a phosphatase that activates the cell cycle kinases. Growth factor withdrawal activates GSK3b, which phosphorylates cyclin D, leading to its rapid ubiquitination and proteosomal degradation. Ubiquitination, nuclear export, and degradation are mechanisms commonly used to rapidly reduce the concentration of cell-cycle control proteins.
